CLOXACILLIN
Homo sapiens, Probes & Drugs

Targets (9):
- ABCB11 (ATP binding cassette subfamily B member 11): biochemical pActivity 4.38
- AMPC: inhibitor; covalent; biochemical pActivity 6.45
- BLA LAT-2: biochemical pActivity 8.4
- BLAACC-4: biochemical pActivity 7.58
- DACA: inhibitor; covalent
- PBPA: inhibitor
- PBPX: inhibitor
- SLC22A8 (solute carrier family 22 member 8): cellular pActivity 4.51
- SUGE: biochemical pActivity 8.4
